Gene list: Horsepox virus HSPV155 (IEV and EEV membrane glycoprotein; Provisional)
Species: Homo sapiens
Database: Enrichr library Virus-Host PPI P-HIPSTer 2020
Set type: human proteins that interact, or are predicted to interact, with a virus or viral protein
Resource: http://phipster.org/

Genes (127):
- A8MT79
- ACAN (aggrecan)
- APP (amyloid beta precursor protein)
- ASGR1 (asialoglycoprotein receptor 1)
- ASGR2 (asialoglycoprotein receptor 2)
- ATM (ATM serine/threonine kinase)
- B2M (beta-2-microglobulin)
- BAG3 (BAG cochaperone 3)
- BCAN (brevican)
- CCL15 (C-C motif chemokine ligand 15)
- CD1C (CD1c molecule)
- CD207 (CD207 molecule)
- CD209 (CD209 molecule)
- CD248 (CD248 molecule)
- CD302 (CD302 molecule)
- CD69 (CD69 molecule)
- CD72 (CD72 molecule)
- CD8A (CD8 subunit alpha)
- CHODL (chondrolectin)
- CLEC10A (C-type lectin domain containing 10A)
- CLEC11A (C-type lectin domain containing 11A)
- CLEC12A (C-type lectin domain family 12 member A)
- CLEC12B (C-type lectin domain family 12 member B)
- CLEC14A (C-type lectin domain containing 14A)
- CLEC17A (C-type lectin domain containing 17A)
- CLEC18A (C-type lectin domain family 18 member A)
- CLEC18C (C-type lectin domain family 18 member C)
- CLEC1A (C-type lectin domain family 1 member A)
- CLEC1B (C-type lectin domain family 1 member B)
- CLEC2A (C-type lectin domain family 2 member A)
- CLEC2B (C-type lectin domain family 2 member B)
- CLEC2D (C-type lectin domain family 2 member D)
- CLEC2L (C-type lectin domain family 2 member L)
- CLEC3A (C-type lectin domain family 3 member A)
- CLEC3B (C-type lectin domain family 3 member B)
- CLEC4A (C-type lectin domain family 4 member A)
- CLEC4C (C-type lectin domain family 4 member C)
- CLEC4D (C-type lectin domain family 4 member D)
- CLEC4E (C-type lectin domain family 4 member E)
- CLEC4F (C-type lectin domain family 4 member F)
- CLEC4G (C-type lectin domain family 4 member G)
- CLEC4M (C-type lectin domain family 4 member M)
- CLEC5A (C-type lectin domain containing 5A)
- CLEC6A (C-type lectin domain containing 6A)
- CLEC7A (C-type lectin domain containing 7A)
- CLEC9A (C-type lectin domain containing 9A)
- COLEC10 (collectin subfamily member 10)
- COLEC11 (collectin subfamily member 11)
- COLEC12 (collectin subfamily member 12)
- CSNK2A1 (casein kinase 2 alpha 1)
- DGCR2 (DiGeorge syndrome critical region gene 2)
- ENO1 (enolase 1)
- FCER2 (Fc epsilon receptor II)
- FN1 (fibronectin 1)
- GRB2 (growth factor receptor bound protein 2)
- HLA-A (major histocompatibility complex, class I, A)
- HLA-B (major histocompatibility complex, class I, B)
- HLA-C (major histocompatibility complex, class I, C)
- HLA-DMA (major histocompatibility complex, class II, DM alpha)
- HLA-DQA1 (major histocompatibility complex, class II, DQ alpha 1)
- HLA-DRA (major histocompatibility complex, class II, DR alpha)
- HLA-DRB1 (major histocompatibility complex, class II, DR beta 1)
- HLA-DRB3 (major histocompatibility complex, class II, DR beta 3)
- HLA-E (major histocompatibility complex, class I, E)
- HLA-G (major histocompatibility complex, class I, G)
- HLA-H (major histocompatibility complex, class I, H (pseudogene))
- HSP90AB1 (heat shock protein 90 alpha family class B member 1)
- HSPA5 (heat shock protein family A (Hsp70) member 5)
- ICOSLG (inducible T cell costimulator ligand)
- ITGA10 (integrin subunit alpha 10)
- ITGA4 (integrin subunit alpha 4)
- KIR3DS1 (killer cell immunoglobulin like receptor, three Ig domains and short cytoplasmic tail 1)
- KLRB1 (killer cell lectin like receptor B1)
- KLRC1 (killer cell lectin like receptor C1)
- KLRC2 (killer cell lectin like receptor C2)
- KLRC3 (killer cell lectin like receptor C3)
- KLRD1 (killer cell lectin like receptor D1)
- KLRF1 (killer cell lectin like receptor F1)
- KLRF2 (killer cell lectin like receptor F2)
- KLRG1 (killer cell lectin like receptor G1)
- KLRG2 (killer cell lectin like receptor G2)
- KLRK1 (killer cell lectin like receptor K1)
- LILRB1 (leukocyte immunoglobulin like receptor B1)
- LILRB2 (leukocyte immunoglobulin like receptor B2)
- LY75 (lymphocyte antigen 75)
- MBL2 (mannose binding lectin 2)
- MRC1 (mannose receptor C-type 1)
- MRC2 (mannose receptor C-type 2)
- NCAN (neurocan)
- OLR1 (oxidized low density lipoprotein receptor 1)
- PABPC1 (poly(A) binding protein cytoplasmic 1)
- PKD1 (polycystin 1, transient receptor potential channel interacting)
- PKD1L2 (polycystin 1 like 2 (gene/pseudogene))
- PKD1L3 (polycystin 1 like 3, transient receptor potential channel interacting)
- PLA2R1 (phospholipase A2 receptor 1)
- PRG2 (proteoglycan 2, pro eosinophil major basic protein)
- PRG3 (proteoglycan 3, pro eosinophil major basic protein 2)
- PSMD4 (proteasome 26S subunit ubiquitin receptor, non-ATPase 4)
- RAET1L (retinoic acid early transcript 1L)
- REG1A (regenerating family member 1 alpha)
- REG1B (regenerating family member 1 beta)
- REG3A (regenerating family member 3 alpha)
- REG3G (regenerating family member 3 gamma)
- REG4 (regenerating family member 4)
- SELL (selectin L)
- SFN (stratifin)
- SFTPA1 (surfactant protein A1)
- SFTPA2 (surfactant protein A2)
- SFTPD (surfactant protein D)
- SRC (SRC proto-oncogene, non-receptor tyrosine kinase)
- STAT1 (signal transducer and activator of transcription 1)
- STAT3 (signal transducer and activator of transcription 3)
- TAP2 (transporter 2, ATP binding cassette subfamily B member)
- TAPBPL (TAP binding protein like)
- TARS1 (threonyl-tRNA synthetase 1)
- THBD (thrombomodulin)
- TNR (tenascin R)
- ULBP1 (UL16 binding protein 1)
- ULBP2 (UL16 binding protein 2)
- VCAM1 (vascular cell adhesion molecule 1)
- VCAN (versican)
- YWHAB (tyrosine 3-monooxygenase/tryptophan 5-monooxygenase activation protein beta)
- YWHAE (tyrosine 3-monooxygenase/tryptophan 5-monooxygenase activation protein epsilon)
- YWHAG (tyrosine 3-monooxygenase/tryptophan 5-monooxygenase activation protein gamma)
- YWHAH (tyrosine 3-monooxygenase/tryptophan 5-monooxygenase activation protein eta)
- YWHAQ (tyrosine 3-monooxygenase/tryptophan 5-monooxygenase activation protein theta)
- YWHAZ (tyrosine 3-monooxygenase/tryptophan 5-monooxygenase activation protein zeta)
